calcium metabolism disease
Drosophila melanogaster, Alliance of Genome Resources disease annotations

Disorders in the processing of calcium in the body: its absorption, transport, storage, and utilization.

Identifier: DOID:10575
Synonyms: calcium metabolism disorder; calcium metabolism disorders
Parent terms: is a mineral metabolism disease
Child terms with annotated genes: rickets (51); hypercalcemia (15); calcinosis (75); pseudohypoparathyroidism (2); Hypercalciuria (1); Hypocalcemia (4)
Evidence codes: IEA electronic annotation

Associated genes (2):
- Hr96 (Hormone receptor-like in 96): marker via orthology, IEA based on Vdr (Rno)
- org-1 (optomotor-blind-related-gene-1): implicated via orthology, IEA based on TBX1 (Hsa)

Further genes annotated to more specific terms (119):
Spn31A, Nep4, Cyp12d1-p, Cyp6g2, Cyp9f3, Sod3, Alp1, veil, CG5902, Cyp12a4, Cyp6d5, Lsm11, Alp2, Chd64, Naa60, fs(1)h, nec, Spn88Ea, Spn42Dc, Sod1, Alp9, Cyp6a17, Alp11, CG7560, CG32281,
CG30105, SPARC, Cyp6a14, Alp10, Syx16, Cyp6a16, arm, Egfr, tobi, Alp5, Cyp6a8, Mp20, CG13690, Spn28B, CG17760, Spn38F, LBR, Cyp9b2, Alp12, Spn55B, CG2691, Alp6, PolG2, Cyp12a5, Sod2,
Cyp6g1, Cyp6d4, CG3165, CG11164, Spn27A, Spn88Eb, Cyp6d2, dpp, Trpm, Gpxl, CG5023, N, Alp7, Spn43Aa, brm, fal, Cyp12e1, Cyp12d1-d, CG30103, NT5E-2, Cyp301a1, Cyp6a23, Pgant9, CG31704, Cyp12c1,
CG32264, Cyp9f2, NaPi-III, Spn42Dd, Spn47C, Spn28F, Galphas, Cyp9b1, CG42249, Cyp6a19, ClC-c, Alp4, Vkor, CG31145, Ent1, CG9701, CG7536, Cyp9c1, qua, ATPsyndelta, Cyp49a1, Pvf1, Nep1, Cyp6v1, Spn28Da,
Galphaq, Cyp6a13, sad, Cyp6a18, phu, AP-2sigma, Cyp6a20, Cyp18a1, Pi3K21B, Cyp12b2, Cyp6a9, Cyp6w1, Gel, Cyp9h1, Pvr, CG30054, PXo, Alp8, Spn53F
